Organism: Gallus gallus
Source: Gene Ontology annotations
Aspect: molecular function
Evidence codes: IEA electronic annotation

Genes annotated directly (2):
- PCK1: enables, IEA
- PCK2: enables, IEA

GO term: phosphoenolpyruvate carboxykinase activity
Catalysis of the reaction: phosphate + oxaloacetate = phosphoenolpyruvate + CO2 + other reaction products.
Identifier: GO:0004611
Parent terms: is a carboxy-lyase activity
Child terms with annotated genes: phosphoenolpyruvate carboxykinase (GTP) activity (2)
